HOXD1 (Homo sapiens): relations recorded in MSigDB transcription factor motif sets

HOXD1 has its expression controlled by ETS2; FOXO4; GATA1; POU3F1.